JHOC5
Homo sapiens, Harmonizome dataset Achilles Cell Line Gene Essentiality Profiles

A immortal human ovary-derived fibroblast cell line cell that has the characteristics: Clear cell adenocarcinoma. Said CA125, CA72-4 producing. (Cell Line Ontology, CLO_0051439)

Set type: cell line
Association: gene-cell line associations by sensitivity of cell line to gene knockdown
Measurement: relative cell proliferation

Increased fitness (157):
TP53RK, RUNDC3A, TAL1, NRTN, LIMD1, AIRE, LARGE2, USP10, PAICS, POM121, TMEM130, NUP98, MTA3, CDK13, C1RL, HTR2C, SOCS6, OSTM1, SOX4, LDLRAP1, CLASP2, MOCS3, CCDC12, ADAM28, CALML5,
CTSE, ADH1B, ZNF595, KRT85, HEMK1, BMPR2, ARL1, ZNF275, GJA4, TCN2, MED30, PLXNA3, GPX5, MYL4, MRGPRF, OR2J2, NFX1, NGB, TRPM1, AATF, HS6ST2, HLA-DMB, CAPN12, DDX60, ATP6V1D,
ZNF358, ZNF107, HSPA9, TRPS1, GAPDHS, PPP1R15B, AKT1, BCAP29, TRUB2, ZNF329, ACOT4, EOMES, OAT, UQCRC2, FECH, SEMA6A, PLD6, MAP3K15, BBOX1, CBX6, ADSS2, ATP5PO, ADK, GPA33, ASF1B,
OR1G1, CHN2, PIM1, TAF11, MGAT1, TLR4, CYP2A6, FAM131B, DR1, GATAD2A, OR1E1, CD3G, STRN3, RBP2, DHTKD1, PRKACA, ATP6V1B2, MYBL1, RP1, PGP, CASP2, LRFN1, RFX1, PAPPA2, LRPPRC,
BDH2, MID1, ABCC8, ESCO1, GHSR, ZNF714, VILL, TRIM27, KIT, IKZF5, BRPF3, TMEM94, PLPPR3, B4GALNT4, ZNF79, MAPT, BMP5, FGF12, EAF2, PRODH, CXCL2, RPS6KC1, SMG1, INMT, FBXO5,
PHPT1, KNG1, TAS2R38, FOXS1, CTSC, ALG6, SLC35B1, DRD2, PRSS33, ARPC1B, CABP5, GK2, TNP1, IFNA2, CASP7, MT3, PROC, WFDC5, TAS2R31, PDCD6IP, COX7C, SORD, MEX3D, L3MBTL4, TIAM1,
SYT3, ASMTL, ENPP2, MXRA5, ATF2, PLPP2, ZNF174

Decreased fitness (153):
BUB1B, GUCA1A, GTSE1, SCARF1, DCTN1, PRPSAP1, PRKAR2A, SSB, SREBF2, URM1, BCL9L, ANAPC2, CD151, GPR142, HLA-DRB3, RALGAPA1, NOP16, HLA-DRB1, PPME1, WDR18, PCYOX1, EPC1, UBR5, ACSL3, RYR1,
CHI3L2, INHBA, SNRPA, ARPIN-AP3S2, ATP6V1E2, EVPL, ACOX1, TATDN2, SLC25A15, PFDN1, ELOB, MAPKAP1, MYCN, ILF3, F11R, DDOST, DLG2, ZNF230, NAA38, SLC36A1, PRKCI, PLD2, CSNK2B, FCRL5, GPR143,
ATP6V0E1, ZBTB24, ARPC4-TTLL3, RSAD1, SEM1, CDC40, EID2, PLOD2, CCNC, RPGRIP1, CXCR6, ABCD3, CLNS1A, DCP1A, ERCC2, TNFSF12, ABCA7, ARF5, HSP90B1, NCBP1, SNW1, PCBP1, MCM6, LARGE1, XIAP,
NLGN4X, IP6K3, DHX15, HNRNPR, LSM6, RHCE, BHMT2, NOCT, ECH1, DCT, FUBP1, TMED2, NAT10, ELP4, MYL12B, ALDH1B1, KCNN1, PHACTR3, COPE, SGIP1, DFFA, HNF1B, RPL23AP64, ZNF626, ZNF573,
ADAM21, PPM1D, PAN2, PGM3, HAL, IGF2BP1, CTSA, NACA2, BRD2, CNTFR, ABL2, MORF4L1, CLK3, TTLL1, MTMR12, SPHK1, PFKFB3, GARS1, SRSF7, UBC, ARPC5, ILF2, SCN2A, DDX21, ST8SIA6,
ZFP36L1, ZNF22, NAT8B, SCAP, LYRM7, CYP27C1, PSMD13, ERCC8, CD59, PPFIA2, TREML2, MYL12A, FAU, PPP1R16B, KLF10, MFN1, SCUBE3, TRIP13, NMNAT1, BMP7, PKHD1, RPS17, RBM10, USPL1, PIK3R2,
HIF1A, PARP10, AKAP8
